regulation of axon extension (GO:0030516)
Caenorhabditis elegans, WormEnrichr library GO Biological Process GeneRIF Predicted zscore

Set type: genes predicted for the term from their co-expression with genes already linked to it

Genes (200):
T26C12.3, dsh-1, F54E4.3, F25F8.1, Y73F8A.5, afd-1, cdh-9, F53B3.5, syg-2, let-19, ddr-1, plx-2, zoo-1, toca-1, ddr-2, ztf-6, efn-4, Y67D8C.9, kal-1, K09F5.6, gei-8, unc-10, ceh-20, fmi-1, daf-3,
egl-27, gogo-1, sma-9, crb-1, ttyh-1, dlg-1, F52G3.1, eri-12, let-526, cnt-2, bug-1, fmil-1, aex-3, set-19, ced-11, flcn-1, mig-38, agr-1, magi-1, ast-1, ptrg-1, max-1, lron-11, ptrn-1, myrf-2,
mab-20, arrd-4, unc-3, cest-19, aat-3, lin-17, T28D6.4, cfi-1, unc-6, slo-1, ttx-1, dep-1, klc-2, sdn-1, unc-70, rgs-1, hmr-1, coh-1, C52B9.8, mapk-15, ceh-31, unc-41, jac-1, C16H3.3, mec-8,
F46H5.4, Y39G10AR.11, unc-73, nlr-1, che-2, F14B4.1, ptp-1, grk-1, grdn-1, chts-1, dpy-22, kvs-2, ags-3, rig-1, lrch-1, igcm-4, unc-80, F26F12.3, F20C5.6, W03G11.4, set-16, alr-1, igcm-2, wdfy-3, sup-37,
zfp-1, cam-1, anoh-2, cla-1, B0228.6, unc-2, tbx-2, vab-15, egl-30, C05E11.3, che-12, rsf-1, sor-1, zag-1, B0198.3, lin-59, nhl-3, unc-44, din-1, ZK287.1, twf-2, sad-1, snx-27, cdh-3, daf-1,
C29H12.6, ncx-3, tol-1, C06B8.7, F47G4.4, Y64G10A.7, cfz-2, hst-3.2, jip-1, gei-4, spc-1, attf-4, unc-86, syg-1, dpy-27, nsy-1, syd-1, syd-2, ebax-1, magu-3, jnk-1, cbp-1, nab-1, madd-2, che-3,
lrk-1, egl-46, cdh-4, F07A5.4, lim-4, F33G12.6, eya-1, mig-10, F28E10.1, unc-33, bet-2, cls-3, unc-79, unc-119, baz-2, vab-1, lgl-1, syd-9, pag-3, elks-1, F10E7.9, daf-19, unc-30, pha-4, dgn-1,
Y43F8C.3, ceh-6, dpy-21, jmjd-3.1, C35E7.4, ptp-3, mig-15, igcm-3, vab-3, chd-3, F54C8.6, sax-3, nrx-1, F38B6.6, chd-7, ldb-1, ncam-1, cpna-5, scpl-3, unc-5, miz-1, dip-2, ten-1, apa-2, lad-2
